positive regulation of protein localization to cell periphery
Homo sapiens, Gene Ontology annotations

Any process that activates or increases the frequency, rate or extent of protein localization to cell periphery.

Identifier: GO:1904377
Synonyms: up regulation of protein localization to cell periphery; up-regulation of protein localization to cell periphery; upregulation of protein localization to cell periphery
Parent terms: is a positive regulation of protein localization; is a regulation of protein localization to cell periphery
Regulates: positively regulates protein localization to cell periphery
Child terms with annotated genes: positive regulation of protein localization to plasma membrane (66); positive regulation of protein localization to ciliary membrane (1); positive regulation of protein localization to basolateral plasma membrane (1); positive regulation of protein localization to cell cortex (6)
Aspect: biological process
Evidence codes: IEA electronic annotation; IGI genetic interaction; IMP mutant phenotype; ISS sequence or structural similarity

Genes annotated directly (5):
- VPS35 (VPS35 retromer complex component): involved in, IMP (has input SNCA) PMID:25533483; ISS (occurs in cholinergic neuron; has input SNCA)
- PIAS1 (protein inhibitor of activated STAT 1): involved in, IEA
- SNCA (synuclein alpha): involved in, IGI with UniProtKB:Q21053 (occurs in cholinergic neuron; has input VPS35) PMID:25533483
- EIF4G1 (eukaryotic translation initiation factor 4 gamma 1): involved in, IGI with UniProtKB:Q21053 (occurs in cholinergic neuron; has input VPS35) PMID:25533483
- RAB38 (RAB38, member RAS oncogene family): involved in, IEA

Further genes annotated to more specific terms (73):
ACSL3, AGR2, AKAP5, AKT1, ANXA13, ARF6, ARHGEF16, ATP2B4, ATP2C1, CACNG2, CIB1, CLIP3, CLN3, CNPY4, CNST, DLG1, DPP10, DSG1, EFCAB7, EGFR, EPB41, EPB41L2, EPHA2, EPHA3, EPHB2,
EZR, GNAI1, GPER1, GPSM2, IFNG, ITGA3, ITGB1, KIF5B, LGALS3, LRP1, MIR223, NKD2, NRXN1, NUMA1, PDPK1, PGRMC1, PIK3R1, PKP1, PLS1, PPP1R9B, PRKACA, PRKCE, PRKCH, PRKCI, PRNP,
PTPN9, RAB11A, RAB11FIP2, RACK1, RAMP3, RANGRF, RHOG, SORBS1, SPTBN1, SQSTM1, STAC, STAC2, STAC3, STX3, STX4, TNF, TREM2, VIL1, WNK3, WNT3A, ZDHHC2, ZDHHC5, ZDHHC8
